Compound: Bromocresol purple
Species: Homo sapiens
Database: DSigDB
Evidence: text mining of abstracts

Genes named with it (1):
- ALB (albumin): PMID 23808463, 23808463, 20626021, 21796806, 24784320, 22107690
